Organism: Homo sapiens
Source: miEAA, miRTarBase mature

microRNAs (24):
- hsa-miR-135a-3p
- hsa-miR-141-3p
- hsa-miR-192-5p
- hsa-miR-200a-3p
- hsa-miR-335-5p
- hsa-miR-4311
- hsa-miR-4436b-3p
- hsa-miR-4504
- hsa-miR-4526
- hsa-miR-4632-5p
- hsa-miR-5191
- hsa-miR-5584-5p
- hsa-miR-6132
- hsa-miR-6721-5p
- hsa-miR-6735-5p
- hsa-miR-6750-5p
- hsa-miR-6758-5p
- hsa-miR-6822-5p
- hsa-miR-6836-5p
- hsa-miR-6856-5p
- hsa-miR-6879-5p
- hsa-miR-7843-5p
- hsa-miR-7854-3p
- hsa-miR-9500

microRNA set: BICRAL
